Organism: Homo sapiens
Source: Rat Genome Database Pathway Ontology annotations
Evidence codes: EXP inferred from experiment

Genes annotated directly: EXP from SMPDB (34):
- AQP1 (aquaporin 1 (Colton blood group))
- AQP2 (aquaporin 2)
- AQP3 (aquaporin 3 (Gill blood group))
- ATP1A1 (ATPase Na+/K+ transporting subunit alpha 1)
- ATP1A2 (ATPase Na+/K+ transporting subunit alpha 2)
- ATP1A3 (ATPase Na+/K+ transporting subunit alpha 3)
- ATP1A4 (ATPase Na+/K+ transporting subunit alpha 4)
- ATP1B1 (ATPase Na+/K+ transporting subunit beta 1)
- ATP1B2 (ATPase Na+/K+ transporting subunit beta 2)
- ATP1B3 (ATPase Na+/K+ transporting subunit beta 3)
- ATP1B4 (ATPase Na+/K+ transporting family member beta 4)
- CLCNKA (chloride voltage-gated channel Ka)
- FXYD2 (FXYD domain containing ion transport regulator 2)
- NR3C2 (nuclear receptor subfamily 3 group C member 2)
- SCNN1A (sodium channel epithelial 1 subunit alpha)
- SCNN1B (sodium channel epithelial 1 subunit beta)
- SCNN1D (sodium channel epithelial 1 subunit delta)
- SCNN1G (sodium channel epithelial 1 subunit gamma)
- SLC12A1 (solute carrier family 12 member 1)
- SLC12A3 (solute carrier family 12 member 3)
- SLC12A6 (solute carrier family 12 member 6)
- SLC14A2 (solute carrier family 14 member 2)
- SLC1A1 (solute carrier family 1 member 1)
- SLC22A2 (solute carrier family 22 member 2)
- SLC22A6 (solute carrier family 22 member 6)
- SLC38A4 (solute carrier family 38 member 4)
- SLC3A1 (solute carrier family 3 member 1)
- SLC3A2 (solute carrier family 3 member 2)
- SLC6A20 (solute carrier family 6 member 20)
- SLC7A5 (solute carrier family 7 member 5)
- SLC7A6 (solute carrier family 7 member 6)
- SLC7A7 (solute carrier family 7 member 7)
- SLC7A8 (solute carrier family 7 member 8)
- SLC7A9 (solute carrier family 7 member 9)

Pathway: lysinuric protein intolerance pathway
A disorder resulting from an impaired transport pathway of positively charged amino acids.
Identifier: PW:0001871
Synonyms: dibasic amino aciduria II pathway; hyperdibasic aminoaciduria pathway; LPI pathway; lysinuric protein intolerance disease pathway
Parent terms: is a inborn error of amino acid metabolism pathway
